Organism: Homo sapiens
Source: Harmonizome dataset GO Biological Process Annotations 2025
Set type: biological process
Association: gene-biological process associations from curated gene annotations
Measurement: association by literature curation

Genes (9):
COBL SPIRE1 CARMIL1 ACTN1 PLS3 PLS1 SPIRE2 CARMIL2 TOX4

Gene list: actin filament network formation
The assembly of a network of actin filaments; actin filaments on different axes and with differing orientations are crosslinked together to form a mesh of filaments. (Gene Ontology, GO_0051639)
Link: http://amigo.geneontology.org/amigo/term/GO:0051639
